# palmitoleic acid

Organism: Homo sapiens
Source: Probes & Drugs

Targets (5):
- PPARA (peroxisome proliferator activated receptor alpha): biochemical pActivity 5.77
- PPARD (peroxisome proliferator activated receptor delta): biochemical pActivity 5.02
- FABP5 (fatty acid binding protein 5): biochemical pActivity 5.79
- PPARG (peroxisome proliferator activated receptor gamma): biochemical pActivity 5.19
- PTPN1 (protein tyrosine phosphatase non-receptor type 1): biochemical pActivity 5.19
